GO term: phosphomethylpyrimidine kinase activity
Species: Aspergillus nidulans FGSC A4
Database: Gene Ontology annotations
Description: Catalysis of the reaction: ATP + 4-amino-2-methyl-5-phosphomethylpyrimidine = ADP + 4-amino-2-methyl-5-diphosphomethylpyrimidine.
Identifier: GO:0008972
Parent terms: is a kinase activity; is a phosphotransferase activity, phosphate group as acceptor
Aspect: molecular function
Evidence codes: IBA biological aspect of ancestor; IEA electronic annotation

Genes annotated directly (1):
- ANIA_10762 (DNA-directed DNA polymerase alpha catalytic subunit POL1): enables, IBA; IEA
